Kinase: DYRK4 (dual specificity tyrosine phosphorylation regulated kinase 4)
Species: Homo sapiens
Database: KEA3, BioGRID 2021 library
Content: binding partners from BioGRID

Interacting proteins (16):
- FBXO25 (F-box protein 25)
- HSP90AA1 (heat shock protein 90 alpha family class A member 1)
- CUL3 (cullin 3)
- MID1 (midline 1)
- ATP1A1 (ATPase Na+/K+ transporting subunit alpha 1)
- TECR (trans-2,3-enoyl-CoA reductase)
- NEDD4 (NEDD4 E3 ubiquitin protein ligase)
- HAX1 (HCLS1 associated protein X-1)
- YME1L1 (YME1 like 1 ATPase)
- RCN1 (reticulocalbin 1)
- PPP1CC (protein phosphatase 1 catalytic subunit gamma)
- USP11 (ubiquitin specific peptidase 11)
- WDR33 (WD repeat domain 33)
- DYRK2 (dual specificity tyrosine phosphorylation regulated kinase 2)
- CALML5 (calmodulin like 5)
- RBBP4 (RB binding protein 4, chromatin remodeling factor)
